GO term: blood vessel lumenization
Species: Homo sapiens
Database: Gene Ontology annotations
Description: The process in which a developing blood vessel forms an endothelial lumen through which blood will flow.
Identifier: GO:0072554
Parent terms: is a endothelial tube morphogenesis; part of blood vessel morphogenesis
Aspect: biological process
Evidence codes: IEA electronic annotation; ISS sequence or structural similarity

Genes annotated directly (2):
- DLL4 (delta like canonical Notch ligand 4): involved in, IEA
- RBPJ (recombination signal binding protein for immunoglobulin kappa J region): involved in, ISS; IEA
